Organism: Homo sapiens
Source: DSigDB
Evidence: approved drug, PubChem bioassay activity

Targets (2):
- AR (androgen receptor): Potency 11.8832 uM; Potency 21.3138 uM
- GPR35 (G protein-coupled receptor 35): EC50 1.26 uM

Compound: CROMOLYN SODIUM
